# negative regulation of mitotic cell cycle, embryonic (GO:0045976)

Organism: Mus musculus
Source: miEAA, GO Annotations indirect mature

microRNAs (20):
mmu-miR-185-5p, mmu-miR-1958, mmu-miR-200a-3p, mmu-miR-203-5p, mmu-miR-297b-3p, mmu-miR-323-3p, mmu-miR-324-3p, mmu-miR-376c-3p, mmu-miR-434-3p, mmu-miR-466a-3p, mmu-miR-466d-3p, mmu-miR-466e-3p, mmu-miR-466n-3p, mmu-miR-467f, mmu-miR-467g, mmu-miR-669f-3p, mmu-miR-669m-3p, mmu-miR-680, mmu-miR-690, mmu-miR-9-5p
